Set: West Syndrome
Species: Homo sapiens
Database: Enrichr library GeDiPNet 2023
Set type: genes associated with a disease
Resource: http://gedipnet.bicnirrh.res.in/

Genes (55):
- AIMP2 (aminoacyl tRNA synthetase complex interacting multifunctional protein 2)
- ALG13 (ALG13 UDP-N-acetylglucosaminyltransferase subunit)
- ARX (aristaless related homeobox)
- CASK (calcium/calmodulin dependent serine protein kinase)
- CDKL5 (cyclin dependent kinase like 5)
- CLCN4 (Cl-/H+ antiporter 4)
- CNPY3 (canopy FGF signaling regulator 3)
- CRH (corticotropin releasing hormone)
- GNAO1 (G protein subunit alpha o1)
- GRIN2B (glutamate ionotropic receptor NMDA type subunit 2B)
- GUF1 (GTP binding elongation factor GUF1)
- HIBCH (3-hydroxyisobutyryl-CoA hydrolase)
- HSD17B4 (hydroxysteroid 17-beta dehydrogenase 4)
- IFNG (interferon gamma)
- KCNA1 (potassium voltage-gated channel subfamily A member 1)
- KIF1A (kinesin family member 1A)
- MAGI2 (membrane associated guanylate kinase, WW and PDZ domain containing 2)
- MT-ATP6 (mitochondrially encoded ATP synthase 6)
- MT-ND1 (mitochondrially encoded NADH dehydrogenase 1)
- MT-ND2 (mitochondrially encoded NADH dehydrogenase 2)
- MT-ND3 (mitochondrially encoded NADH dehydrogenase 3)
- MT-ND4 (mitochondrially encoded NADH dehydrogenase 4)
- MT-ND5 (mitochondrially encoded NADH dehydrogenase 5)
- MT-ND6 (mitochondrially encoded NADH dehydrogenase 6)
- MT-TK (mitochondrially encoded tRNA lysine)
- MT-TL1 (mitochondrially encoded tRNA leucine 1 (UUA/G))
- MT-TV (mitochondrially encoded tRNA valine)
- MT-TW (mitochondrially encoded tRNA tryptophan)
- NEUROD2 (neuronal differentiation 2)
- NGLY1 (N-glycanase 1)
- NTRK2 (neurotrophic receptor tyrosine kinase 2)
- PHACTR1 (phosphatase and actin regulator 1)
- PIGA (phosphatidylinositol glycan anchor biosynthesis class A)
- PIGP (phosphatidylinositol glycan anchor biosynthesis class P)
- PIGQ (phosphatidylinositol glycan anchor biosynthesis class Q)
- PLCB1 (phospholipase C beta 1)
- PNKP (polynucleotide kinase 3'-phosphatase)
- POMC (proopiomelanocortin)
- RFT1 (RFT1 glycolipid translocator homolog)
- SCN2A (sodium voltage-gated channel alpha subunit 2)
- SIK1 (salt inducible kinase 1)
- SLC19A3 (solute carrier family 19 member 3)
- SLC25A22 (solute carrier family 25 member 22)
- SLC35A2 (solute carrier family 35 member A2)
- SPTAN1 (spectrin alpha, non-erythrocytic 1)
- ST3GAL3 (ST3 beta-galactoside alpha-2,3-sialyltransferase 3)
- STXBP1 (syntaxin binding protein 1)
- TBCD (tubulin folding cofactor D)
- TRIM8 (tripartite motif containing 8)
- TSC1 (TSC complex subunit 1)
- TSC2 (TSC complex subunit 2)
- TUBA8 (tubulin alpha 8)
- UPB1 (beta-ureidopropionase 1)
- WDR45 (WD repeat domain 45)
- ZNHIT3 (zinc finger HIT-type containing 3)
